Disease: congenital myopathy 22A, classic
Species: Homo sapiens
Database: GenCC gene-disease validity submissions
Identifier: MONDO:0957247

Genes (1):
- SCN4A (sodium voltage-gated channel alpha subunit 4): strong (autosomal recessive, Labcorp Genetics (formerly Invitae)) PMID:26700687
